# T67-Small-Intestine Female 2W

Organism: Rattus norvegicus
Source: Enrichr library MoTrPAC 2023
Set type: genes responding to endurance training in rat tissues
Resource: https://motrpac-data.org/

Down-regulated or lower (17):
Igkvl11 AABR07051652.1 AABR07066567.1 AABR07051731.1 AABR07060963.2 IGHM AABR07051592.2 Pnliprp1 Jchain Rnase1 Tnfrsf17 Hdac6 AABR07034739.2 Dr1 LOC103690173 AABR07060872.1 Prss1
